# GACCCAC

Organism: Homo sapiens
Source: miEAA, miRBase Seed family mature

microRNAs (2):
hsa-miR-7114-3p, hsa-miR-1180-5p
